GO term: chrorion micropyle
Species: Drosophila melanogaster
Database: Gene Ontology annotations
Description: A single cone-shaped specialization that forms an opening in the egg chorion that allows sperm entry into the egg prior to fertilization.
Identifier: GO:0070825
Parent terms: is a cellular anatomical structure; part of egg chorion
Aspect: cellular component
Evidence codes: IDA direct assay

Genes annotated directly (1):
- ck (crinkled): located in, IDA PMID:25236597
